# gga-miR-1720-5p

Organism: Gallus gallus
Source: miRDB v6.0
Method: targets predicted by MirTarget, scored from 50 to 100; a score above 80 is most likely real

Predicted targets, score 80 to 90 (24):
STAM INSIG1 NXNL1 UBXN2A WFS1 RXFP3 LOC107055438 PLPPR1 ZNF469 LOC101751418 GCG ZFPM2 FAM120C FAM222B EPB41L4A CCNA1 CHD7 THRB KDM4A TFAP2A MYZAP COMT DOCK9 ZBTB6

Predicted targets, score 90 to 100 (9):
FBLN2 KPNA4 NMBR TENM3 EIF4G3 SUDS3 HMGN1 SOX11 KCNH8

Transcript models since retired from RefSeq, score 80 or more (11):
- XM_004944286
- XM_015275846
- XM_015277319
- XM_015278427
- XM_015278915
- XM_015278917
- XM_015281323
- XM_015281325
- XM_015281326
- XM_015284974
- XM_015284975
